Organism: Mus musculus
Source: Enrichr library Allen Brain Atlas 10x scRNA 2021
Set type: marker genes of a cell type
Resource: https://portal.brain-map.org/

Up-regulated or higher (1184):
0610030E20Rik, 2310061I04Rik, 2810001G20Rik, 3110021N24RIK, 3300002I08Rik, 4933406I18Rik, 4933431E20Rik, 5730455P16Rik, 9330179D12Rik, 9530068E07Rik, A330008L17Rik, Abca2, Abca3, Abca7, Abcg4, Abl1, Acadsb, Acbd5, Acd, Acin1, Acsl3, Acss2, Actr10, Acyp2, Adamts17,
Adck1, Adcy3, Adipor2, Ado, ADSS, Aebp2, Afg3l2, Agl, Agpat3, AI314180, AI837181, AI854703, Aifm1, Aip, Ak1, Akt1, Aldh5a1, Alg11, Alkal2, Amigo1, Amy1, Anapc13, Anapc15, Anapc2, Ank1,
Ankrd13a, Ankrd13c, Ankrd24, Ankrd29, Ankrd34b, Ankrd42, Ankrd52, Ankrd55, Anks1, Antkmt, Ap1b1, Ap1g1, Ap2a1, Ap3b2, Ap3m1, Aph1a, Apmap, Aptx, Arfgap3, Arfgef2, Arhgap15, Arhgef17, Arid2, Arih2, Arl16,
Arl5a, Armc6, Armc8, Armcx3, Arrb1, Asb8, Ascc2, Atad2b, Atg10, Atg4c, Atg4d, Atg9a, Atp11b, Atp13a2, Atp5f1c, Atp5mc2, Atp5mk, Atpaf1, Atpaf2, Atraid, Atxn2l, Atxn7l1, Auh, Aup1, AW554918,
Axin1, B3galnt2, B4galt7, B630019K06Rik, Babam1, Bad, Bag4, BC052040, Bcat1, Bcl7c, Bcl9, Bcr, Bean1, Bicd2, Bicral, Bloc1s6, Bltp2, Bnip1, Bnip3, Bod1, Bola3, Borcs5, Borcs7, Bpgm, Brcc3,
Brsk2, Bscl2, C1d, C1qtnf4, C2cd3, C9orf72, Cab39l, Cacna1i, Cacng7, Cacybp, Calu, Capza1, Carmil1, Carmil3, Caskin1, Casp9, Cbfa2t2, Cbx1, Cbx4, Cby1, Ccdc12, Ccdc136, Ccdc174, Ccdc181, Ccdc25,
Ccdc32, Ccdc71, Ccdc85b, Ccndbp1, Cct4, Cd164, Cdc23, Cdc42bpb, Cdk13, Cdk2ap1, Cdkal1, Cenpc1, Cep44, Cep68, Cept1, Cgrrf1, Chd4, Chga, Chic2, Chmp2a, Chmp2b, Chmp6, Chpf2, Chpt1, Chst2,
Ciapin1, Cirbp, Cirsr, Ckap4, Ckap5, Ckmt1, Cldn12, Clec16a, Clec2l, Clip4, Clk3, Clns1a, Clptm1, Clybl, Cnih4, Cnot1, Cnot10, Cnot2, Cnpy3, Cntln, Cntnap1, Cog2, Cog4, Cog6, Colgalt1,
Cop1, Copg2, Coprs, Cops6, Cops8, Copz1, Coro7, Cox11, Cox17, Cpt1c, Crebl2, Crppa, Crtc3, Csnk1d, Csnk2b, Ctnnbl1, Ctns, Ctps2, Ctsa, Cul5, Cwc27, Cyb5r4, Cygb, CYHR1, Cyth3,
D230017M19Rik, D3Ertd751e, D5Ertd579e, Dad1, Dars1, Dbndd1, Dbnl, Dbt, Dcaf1, Dcaf11, Dcaf17, Dcaf8, Dchs1, Dck, Dclk2, Dcp1a, Dctn1, Dctn2, Dcun1d4, Dcx, Ddb1, Ddit3, Ddx19b, Ddx25, Ddx39b,
Ddx3y, Ddx42, Ddx47, Decr2, Dele1, Dennd1b, Dennd2b, Dennd5a, Depdc5, Derl2, Dffa, Dhx15, Dhx32, Dhx36, Dicer1, Dip2a, Dipk2a, Diras1, Dlst, Dmac2, Dmwd, Dnajb9, Dnajc15, Dnajc18, Dnajc27,
Dock7, Dok4, Dpm3, Dpp8, Dpp9, Dpy19l4, Dpysl3, Drosha, Dstyk, Dtd1, Dus2, Dusp22, Dusp28, Dym, Dyrk1a, E2f6, Ebag9, Echs1, Ecsit, Edem3, Eed, Eef1b2, Eef1d, Eif2ak4, Eif2s3x,
Eif3j1, Elovl4, Elovl6, Elp4, Elp5, Emc3, Eml2, Eml4, Endod1, Enho, Enox2, Ep400, Epc1, Epdr1, Ercc8, Erh, Erlin2, Ermp1, Ero1a, Esco1, Esd, Esrra, Exosc10, Ext2, Extl2,
Faap20, Fabp5, Fah, Fam114a2, Fam120b, Fam133b, Fam13a, Fam13c, Fam149b, Fam169a, Fam193a, Fam199x, Fam20b, Fam32a, Far2, Fars2, Farsa, Fastk, Fbh1, Fbxo22, Fbxo42, Fbxo44, Fbxw4, Fem1c, Fjx1,
Fkbp2, Fkbp3, Fkbp4, Fkrp, Flnb, Flt3, Fmc1, Fnbp1, Fnta, Foxj3, Frmd3, Fubp3, Fundc1, Fundc2, Fuom, Furin, Fxr1, G3bp1, G6pc3, Gars1, Gas2, Gas6, Gclm, Get1, Gfer,
Gfm1, Gfod2, Gfpt1, Gga3, Ggct, Ggt7, Gid8, Glb1, Gle1, Glrx, Glul, Gm12353, Gm12709, Gm13889, Gm14296, Gm14326, Gm14399, Gm14410, Gm17202, Gm1976, Gm1992, Gm20732, Gm21992, GM26551, GM26582,
GM26745, GM28285, Gm29514, Gm38393, Gm44511, Gm45435, GM45881, Gmds, Gnb5, Gnpda2, Gns, Golga1, Golga4, Golga7, Gon4l, Gpat4, Gpatch2l, Gphr, Gpkow, Gpr176, Gpr83, Gprasp3, Gramd1a, Grb10, Grin2d,
Grip2, Gripap1, Grk3, Gstm5, Gtf2a2, Gys1, H2bc27, Hadha, Haghl, Hapln4, Hars1, Hax1, Hcn2, Hcn3, Hdac1, Hdac4, Hdac5, Herpud1, Hexd, Hibadh, Hipk1, Hltf, Hmbox1, Hmgxb3, Hmgxb4,
Hnmt, Hnrnph2, Hnrnpm, Hnrnpul1, Hs6st1, Hspd1, Hunk, Ide, Idh3b, Idnk, Iffo1, Ifitm10, Ift80, Ift81, Ift88, Igf2r, Il6st, Ilf3, Immp1l, Immp2l, Ino80e, Inpp5b, Insig2, Ints13, Ints6l,
Ipo11, Ipo4, Ipo7, Iqcb1, Irak1, Irf2bp1, Irgq, Isca1, Itch, Kansl1l, Kansl3, Kat6a, Kat7, Katnal1, Kazn, Kcnc3, Kcnk1, Kcns3, Kctd10, Kdelr1, Kdg4, Kdm2a, Kdm4c, Kif3b, Klhl13,
Klhl22, Kpna6, Krt222, Krtcap2, Kxd1, Lactb2, Lamb1, Lancl1, Lancl2, Laptm4b, Ldb1, Ldhb, Dld, Lemd3, Leng8, Lgi3, Lias, Limk1, Lin52, Lman1, Lmbr1, Lmtk3, Lnx1, Lpcat1, Lratd1,
Lrch1, Lrp3, Lrrc4, Lrrc8d, Lurap1l, Lyrm9, Fez1, Macroh2a1, Maea, Magee1, Man1b1, Man1c1, Man2a1, Man2a2, Manba, Manea, Maneal, Marchf9, Mark4, Pcm1, Mbd3, Mbd6, Mbip, Mbtps2, Mcoln1,
Mdh2, Mdm4, Mdn1, Med14, Memo1, Metap2, Mettl16, Mettl23, Mettl25, Mfn1, Mgat5b, Mia3, Micu1, Mier3, Miga1, Miga2, Mims1, Mios, Mipol1, Mirg, Mlec, Mlx, Atr, Mmgt1, Mmp24,
Mmut, Mnat1, Mgat1, Morf4l1, Morn2, Mospd3, Mpnd, Mrpl10, Mrpl11, Mrpl19, Mrpl23, Mrpl3, Mrpl33, Mrpl35, Mrpl4, Mrpl41, Mrpl42, Mrpl45, Mrpl47, Mrpl49, Mrpl50, Mrpl52, Mrpl54, Mrpl58, Mrpl9,
Mrps10, Mrps11, Mrps16, Mrps18a, Mrto4, Mms19, mt-Atp8, Mtch2, Mtfp1, Mthfd2l, Mtif2, Mtm1, Mtss2, Mtx2, Mtx3, Mvb12a, Mvb12b, Myl6b, Myo5b, Myo6, Naa15, Naa20, Naa38, Naaladl2, Nap1l2,
Nap1l4, Nbeal1, Ncor2, Ndfip1, Ndst1, Ndufa1, Ndufa11, Ndufa12, Ndufa3, Ndufab1, Ndufaf2, Ndufaf4, Ndufaf8, Ndufb11, Ndufb2, Ndufb6, Ndufs1, Ndufs2, Ndufs7, Ndufs8, Ndufv1, Ndufv2, Nefh, Nek4, Nek9,
Nelfb, Neu1, Nfatc3, Nrf1, Nfyc, Nhlrc2, Nipa1, Nipsnap2, Nln, Nob1, Nom1, Nop53, Nop56, Nop58, Npc1, Nr1d2, Nr2c2, Sf1, Nr6a1, Nrbf2, Nrbp1, Nrdc, Nrip2, Nsmce2, Nt5c2,
Nudcd2, Nudt13, Nudt21, Nudt5, Nup210, Nup50, Nxf1, Nxt2, Nyap1, Ogfr, Oprm1, Optn, Ormdl3, Osbpl2, Otud4, Pacsin2, Paics, Paip2b, Pank4, Panx2, Paqr4, Pard3, Parg, Patz1, Paxbp1,
Pcbd2, Pcbp1, Pcca, Pcgf2, Pcnx3, Pcyt2, Pdcd10, Pdcl, Pde7a, Pdhb, Pdik1l, Pds5a, Pdss1, Pdss2, Pdxdc1, Pex5, Pfdn4, Pfdn6, Pfkm, Pgap4, Pgrmc2, Phb1, Phb2, Phf23, Phf3,
Phf5a, Phf8, Phospho2, Phtf1, Pigb, Pign, Pip4p1, Pip4p2, Pithd1, Pitpnb, Pitpnm1, Pitrm1, Plaa, Plbd2, Plekha3, Plekhh2, Plekho1, Plppr3, Pmm1, Poc5, Pofut2, Pogk, Poldip2, Pole4, Polr2a,
Polr3c, Pou6f1, Pparg, Ppcdc, Ppip5k2, Ppm1f, Ppp1cc, Ppp1r12c, Ppp1r14b, Ppp1r16a, Ppp1r21, Ppp2r2d, Ppp2r3d, Ppp2r5b, Ppp4r3a, Ppp6r3, Pptc7, Praf2, Prdx2, Prep, Pkd2, Prmt2, Prmt3, Prpf19, Prpf3,
Prpf4b, Prpf8, Prr14, Prrg3, Prxl2a, Psen2, Psma1, Psma5, Psmc6, Psmd11, Psmd4, Ptcd2, Ptcd3, Ptdss1, Ptdss2, Ptges2, Ptpn23, Ptpn9, Ptpre, Lars1, Pxk, Pygo1, Rab11fip5, Rab18, Rab24,
Rab2b, Rab35, Rabac1, Rabl2, Rad54l2, Raf1, Ralb, Ranbp10, Ranbp17, Ranbp3, Rap1a, Rasa2, Rasl10b, Rbis, Rbm18, Rbm28, Rbsn, Rdh14, Reps1, Retreg1, Retreg3, Rfk, Rgl2, Rgmb, Rhoq,
Ric8b, Rint1, Rit1, Rnf10, Rnf103, Rnf130, Rnf144b, Rnf145, Rnf149, Rnf185, Rnf214, Rnf24, Rnft1, Rpap2, Rpe, Rpl7l1, Rpn1, Rpn2, Rpp14, Rps15a, Rps6ka5, Rps6kb1, Rrn3, Rsl24d1, Rsrc1,
Rtca, Rubcn, Rufy2, Rusc2, Rxylt1, Sacm1l, Safb, Samm50, Sanbr, Sap18, Sar1b, Scand1, Scarb2, Scrt1, Scyl1, Sdad1, Sdc2, Sdf2l1, Sdhc, Sdhd, Sec16a, Sec24b, Sec24c, Sec31a, Sec61a1,
Sec63, Selenoi, Sema6b, Sema6c, Sephs1, Septin6, Serf1, Setd2, Sf3b4, Sfmbt2, Sfswap, Sfxn3, Sgpp1, Sgsm3, Sgta, Sgtb, Sh3bp5l, Sh3glb1, Shroom2, Sidt2, Simc1, Sir2l1, Sirt2, Skic3, Slbp,
Slc17a5, Slc18b1, Rfc1, Slc25a11, Slc25a14, Slc25a19, Slc25a26, Slc25a27, Slc25a28, Slc25a32, Slc25a39, Slc27a2, Slc27a4, Slc35e1, Slc35e3, Slc36a4, Slc38a2, Slc39a13, Slc39a14, Slc39a6, Slc39a7, Slc39a9, Slc44a2, Slc45a1, Slc4a3,
Slc4a8, Slc6a8, Slc7a5, Slc9a7, Slf2, Slitrk2, Slmap, Smc6, Smchd1, Smim12, Smim26, Snd1, Snhg20, Snrk, Snrpa1, Snrpd2, Snx13, Snx15, Snx17, Snx2, Snx24, Snx32, Snx5, Snx6, Socs5,
Sod1, Sod2, Sos1, Sox1, Sp3os, Sp9, Spats2, Spats2l, Specc1l, Spout1, Spring1, Spryd7, Sptb, Sptlc2, Srp72, Srpra, Srprb, Srrt, Srxn1, Ssb, Ssr2, St3gal3, St6galnac4, Stam, Stambpl1,
Stard3nl, Stat3, Steap2, Stim1, Stip1, Stk11, Stk32a, Stoml1, Stradb, Stt3a, Stx17, Stx18, Stx8, Suco, Suds3, Sugp1, Sycp3, Synm, Synrg, Syt14, Syt3, Tacc2, Taf10, Taf13, Taf6,
Tasor, Tbc1d2b, Tbc1d5, Tbc1d9, Tbce, Tcerg1, Tcp11l1, Tdg, Terf2ip, Tet2, Tfb2m, Tfrc, Thoc1, Thoc2, Tigar, Tigd2, Timm10, Timm17a, Timm44, Timm8a1, Timmdc1, Tlk2, Tll1, Tln1, Tm2d2,
Tm9sf4, Tmco1, Tmed8, Tmem127, Tmem131, Tmem135, Tmem151b, Tmem160, Tmem167b, Tmem18, Tmem183a, Tmem186, Tmem230, Tmem250, Tmem33, Tmem35a, Tmem41b, Tmem63b, Tmem70, Tmem80, Tmf1, Tmpo, Tmub2, Tmx3, Tnpo2,
Tnrc18, Tnrc6a, Tomm40, Tpgs2, Traf3ip2os1, Tram1l1, Trappc11, Trappc2b, Trappc3, Trappc4, Trim17, Trim28, Trim41, Trmt11, Trp53bp1, Trp53inp2, Trpm7, Trub2, Tssc4, Ttbk1, Ttc1, Ttc17, Ttc9c, Ttll5, Ttyh3,
Tut4, Tvp23b, Txn1, Txndc11, Txndc12, Tyw1, U2af1, Uba1, Uba3, Uba6, Ubald2, Ubap2, Ube2d1, Ube2j1, Ube2q1, Ubl4a, Ublcp1, Ubp1, Ubr4, Ubr5, Ubxn2a, Ubxn2b, Uchl5, Ufc1, Ugcg,
Ugp2, Ulk1, Unc119, Uqcc1, Uqcrb, Uqcrc1, Uqcrfs1, Uso1, Usp11, Usp25, Usp36, Usp4, Usp45, Usp5, Utp20, Vamp1, Vamp7, Vcpip1, Vdac3, Vegfb, Virma, Vkorc1l1, Vps11, Vps13c, Vps13d,
Vps39, Vps45, Vps8, Vstm2b, Vta1, Vwa8, Wars2, Washc2, Wdr11, Wdr18, Wdr37, Wdr41, Wdr43, Wdr77, Wwp1, Xiap, Xpo1, Xrn2, Xxylt1, Yars1, Ydjc, Yes1, Yipf4, Ypel4, Ypel5,
Ythdf1, Zbtb11, Zbtb4, Zfp157, Zfp236, Zfp260, Pex1, Zfp267, Zfp280d, Zfp292, Zfp318, Zfp322a, Zfp397, Zfp422, Zfp445, Zfp467, Zfp523, Zfp592, Zfp617, Zfp641, Zfp644, Zfp672, Zfp788, Zfp846, Zfp871, Zfp91,
Zfp941, Zfyve1, Zkscan3, Znhit1, Zranb1, Zscan18, Zswim1, Zzef1

Down-regulated or lower (26):
Snca, Glp2r, Csmd3, Camkv, Gap43, Shank2, Dapk1, Dscam, Nfib, Pde1a, Ybx1, Celf5, Smim48, Dmd, Tppp, Kcnb1, Sv2b, Pdzd4, Kcnq3, D430041D05Rik, Cntn4, Pde4b, Ralyl, Tmsb10b, Tmsb10,
Gda

Set: Mouse 97 Sst
